# PMC5588926-supp Gad.301937.117 Supplemental Table4.xls-S4 MEL-LMSS-UP-Unnamed 1

Organism: Homo sapiens
Source: Enrichr library Rummagene signatures
Set type: gene sets mined from supplementary tables of open-access papers
Resource: https://rummagene.com/

Labelled up (223):
A2M, ABHD11, ACP5, ADAM10, ADAMTS1, AEBP1, AGT, AP2A2, APOD, APOE, ARHGAP1, ARPC3, ARPC5L, ARSA, ASAH1, B3GAT3, B3GNT2, B3GNT7, BGN, BMP1, BZW2, CA11, CADM3, CANT1, CD109,
CEACAM1, CEACAM5, CEACAM6, CEACAM7, CEMIP, CHST11, COCH, COL11A2, COL14A1, COL15A1, COL18A1, COL4A1, COL5A3, COL6A2, COL9A3, COLGALT1, COX6B1, CPD, CPQ, CRIP2, CRTAP, CSF1, CTHRC1, CTSA, CTSB,
CTSC, CTSF, CTSH, CTSK, CTSL, CTSV, CTSZ, CYB5R2, DBNL, DCPH1, DNM1L, DNM2, DPP7, DYNLL1, EHD1, EIF2B2, EIF3D, EIF3H, EIF3J, EIF5, EMILIN1, FABP5, FABP5P3, FAM20A, FGL2,
FKBP7, FLT1, FMOD, FN1, FST, GAA, GALE, GALK1, GANAB, GDF15, GLB1, GLUD1, GLUD2, GNS, GPC1, GPNMB, GRN, GSN, GSTM2, GUSB, HEXA, HEXB, HLA-DRA, HLA-DRB1, HLA-DRB3,
HLA-DRB4, HLA-DRB5, HMCN1, HPRT1, HSPBP1, IFITM2, IFITM3, IGF2BP1, IGF2R, IGFBP2, IGFBP3, IGFBP5, IL6ST, INPP1, ISYNA1, ITIH5, KHDRBS1, KPNA4, LAMA4, LAMB1, LAMC1, LGALS3, LGI3, LGMN, LIF,
LIPA, LOXL4, LRP1, MAN2B1, MANBA, MATN2, MCM3, MCM6, MELTF, MFGE8, MGAT5, MIA, MINPP1, MMP14, MMS19, MRC2, MRTO4, NEU1, NID1, NNMT, NOSIP, NRDC, NUBP2, NUCB2, PBDC1,
PC, PCOLCE, PDGFA, PLBD2, PLD3, PLOD1, PLOD3, PLTP, POFUT2, PPM1F, PPT1, PROS1, PSAP, PSG1, PSG3, PSG4, PSG6, PSG7, PSG8, PSG9, PSPH, PTPRF, PTPRS, PTPRZ1, QPRT,
RCN1, RPL23, S100A1, S100A4, SBDS, SCPEP1, SCRN1, SCUBE3, SDCBP, SDF4, SEC23B, SELENBP1, SEMA7A, SEPTIN9, SERPINA3, SERPINE2, SF3A3, SFRP1, SIL1, SMPD1, SMPDL3A, SPON2, SPP1, SRPX, SSRP1,
STAT3, STOM, SUMF2, SUPT16H, TBCB, TCN2, TFRC, THBS2, TIMP2, TIMP3, TNC, TOR1B, TPD52, TPP1, TTR, TUBB4A, TWF2, TYMP, USP9X, UXS1, VWA1, WARS1, YWHAE

Study: PMC5588926
